# FBXO28

Organism: Homo sapiens
Source: miEAA, NPInter mature

microRNAs (80):
- hsa-miR-103b
- hsa-miR-106a-3p
- hsa-miR-106b-3p
- hsa-miR-1297
- hsa-miR-130a-3p
- hsa-miR-130b-3p
- hsa-miR-132-3p
- hsa-miR-144-3p
- hsa-miR-17-3p
- hsa-miR-184
- hsa-miR-18a-3p
- hsa-miR-18b-3p
- hsa-miR-199a-3p
- hsa-miR-203a-3p
- hsa-miR-20a-3p
- hsa-miR-20b-3p
- hsa-miR-21-3p
- hsa-miR-212-3p
- hsa-miR-218-1-3p
- hsa-miR-221-3p
- hsa-miR-222-3p
- hsa-miR-26a-2-3p
- hsa-miR-26b-3p
- hsa-miR-301a-3p
- hsa-miR-301b-3p
- hsa-miR-302a-3p
- hsa-miR-302b-3p
- hsa-miR-302d-3p
- hsa-miR-3065-3p
- hsa-miR-30d-3p
- hsa-miR-3133
- hsa-miR-3163
- hsa-miR-3180-3p
- hsa-miR-32-3p
- hsa-miR-320e
- hsa-miR-335-3p
- hsa-miR-3666
- hsa-miR-370-3p
- hsa-miR-373-3p
- hsa-miR-4261
- hsa-miR-4262
- hsa-miR-4272
- hsa-miR-4295
- hsa-miR-4328
- hsa-miR-4465
- hsa-miR-454-3p
- hsa-miR-466
- hsa-miR-4735-3p
- hsa-miR-488-3p
- hsa-miR-495-3p
- hsa-miR-511-5p
- hsa-miR-519a-3p
- hsa-miR-519b-3p
- hsa-miR-519c-3p
- hsa-miR-519d-3p
- hsa-miR-526b-3p
- hsa-miR-545-3p
- hsa-miR-548b-3p
- hsa-miR-548m
- hsa-miR-548n
- hsa-miR-552-3p
- hsa-miR-556-3p
- hsa-miR-5688
- hsa-miR-570-3p
- hsa-miR-584-5p
- hsa-miR-590-3p
- hsa-miR-600
- hsa-miR-606
- hsa-miR-615-3p
- hsa-miR-616-3p
- hsa-miR-617
- hsa-miR-629-3p
- hsa-miR-649
- hsa-miR-651-5p
- hsa-miR-660-5p
- hsa-miR-708-3p
- hsa-miR-885-3p
- hsa-miR-890
- hsa-miR-891b
- hsa-miR-93-3p
